Rubinstein-Taybi syndrome
Rattus norvegicus, Alliance of Genome Resources disease annotations

A syndrome characterized by short stature, moderate to sever intellectual disability, distinctive facial features and broad thumbs and first toes.

Identifier: DOID:1933
Synonyms: broad thumb-hallux syndrome; broad thumbs and great toes, characteristic facies, and impaired intellectual development; broad thumbs and great toes, characteristic facies, and mental retardation; CREBBP-RELATED CONDITION; CREBBP-RELATED DISORDER; RSTS
Parent terms: is a autosomal dominant disease; is a chromosomal deletion syndrome; is a intellectual disability; is a dysostosis; is a Multiple Abnormalities; is a Craniofacial Abnormalities
Evidence codes: IEA electronic annotation

Associated genes (4):
- Crebbp (CREB binding lysine acetyltransferase): implicated via orthology, IEA based on CREBBP (Hsa), Crebbp (Mmu), nej (Dme)
- Ep300 (EP300 lysine acetyltransferase): implicated via orthology, IEA based on EP300 (Hsa), nej (Dme)
- Nde1 (nudE neurodevelopment protein 1): implicated via orthology, IEA based on nudE (Dme)
- Ndel1 (nudE neurodevelopment protein 1-like 1): implicated via orthology, IEA based on nudE (Dme)
